Organism: Homo sapiens
Source: PanglaoDB
Organ: Immune system
Germ layer: Mesoderm

Canonical markers (66):
- CD37 (CD37 molecule)
- CD79B (CD79b molecule)
- CD86 (CD86 molecule)
- BLK (BLK proto-oncogene, Src family tyrosine kinase)
- AIM2 (absent in melanoma 2)
- TNFRSF13B (TNF receptor superfamily member 13B)
- IRF8 (interferon regulatory factor 8)
- CD72 (CD72 molecule)
- CXCR5 (C-X-C motif chemokine receptor 5)
- DENND5B (DENN domain containing 5B)
- CD84 (CD84 molecule)
- NPIPB15 (nuclear pore complex interacting protein family member B15)
- CD19 (CD19 molecule)
- ALOX5 (arachidonate 5-lipoxygenase)
- NT5E (5'-nucleotidase ecto)
- BACH2 (BACH transcriptional regulator 2)
- GPR18 (G protein-coupled receptor 18)
- ADAM28 (ADAM metallopeptidase domain 28)
- SPIB (Spi-B transcription factor)
- SLC12A1 (solute carrier family 12 member 1)
- SIT1 (signaling threshold regulating transmembrane adaptor 1)
- FRK (fyn related Src family tyrosine kinase)
- IGKC (immunoglobulin kappa constant)
- IGHD (immunoglobulin heavy constant delta)
- ZBTB32 (zinc finger and BTB domain containing 32)
- P2RX5 (purinergic receptor P2X 5)
- GUSBP11 (GUSB pseudogene 11)
- TRAF4 (TNF receptor associated factor 4)
- LTB (lymphotoxin beta)
- RASGRP2 (RAS guanyl releasing protein 2)
- GNG7 (G protein subunit gamma 7)
- FCRL2 (Fc receptor like 2)
- MBL2 (mannose binding lectin 2)
- PAX5 (paired box 5)
- BANK1 (B cell scaffold protein with ankyrin repeats 1)
- TNFRSF17 (TNF receptor superfamily member 17)
- SIK1 (salt inducible kinase 1)
- CD1C (CD1c molecule)
- CD27 (CD27 molecule)
- CCR6 (C-C motif chemokine receptor 6)
- NMBR (neuromedin B receptor)
- IFNA10 (interferon alpha 10)
- PTPRC (protein tyrosine phosphatase receptor type C)
- CD79A (CD79a molecule)
- RALGPS2 (Ral GEF with PH domain and SH3 binding motif 2)
- CD38 (CD38 molecule)
- FCGR2B (Fc gamma receptor IIb)
- LY86 (lymphocyte antigen 86)
- HLA-DOB (major histocompatibility complex, class II, DO beta)
- TMEM156 (transmembrane protein 156)
- CD69 (CD69 molecule)
- CR2 (complement C3d receptor 2)
- CD180 (CD180 molecule)
- STAP1 (signal transducing adaptor family member 1)
- IGLL3P (immunoglobulin lambda like polypeptide 3, pseudogene)
- HHEX (hematopoietically expressed homeobox)
- CD22 (CD22 molecule)
- SP140 (SP140 nuclear body protein)
- CLCA3P (chloride channel accessory 3, pseudogene)
- PNOC (prepronociceptin)
- IL7 (interleukin 7)
- CD80 (CD80 molecule)
- PTPRCAP (protein tyrosine phosphatase receptor type C associated protein)
- VPREB3 (V-set pre-B cell surrogate light chain 3)
- IGHM (immunoglobulin heavy constant mu)
- MS4A1 (membrane spanning 4-domains A1)

Cell type: B cells memory
